# cell wall (1->3)-beta-D-glucan metabolic process

Organism: Arabidopsis thaliana
Source: Gene Ontology annotations
Aspect: biological process
Evidence codes: IMP mutant phenotype

The chemical reactions and pathways involving (1->3)-beta-D-glucans, compounds composed of glucose residues linked by (1->3)-beta-D-glucosidic bonds, found in the walls of cells.

Genes annotated directly (1):
- AT2G27500 (Glycosyl hydrolase superfamily protein): involved in, IMP PMID:36625794

Identifier: GO:0034407
Synonyms: cell wall 1,3-beta-D-glucan metabolic process; cell wall 1,3-beta-glucan metabolism; cell wall beta-1,3 glucan metabolic process; cell wall beta-1,3 glucan metabolism
Parent terms: is a (1->3)-beta-D-glucan metabolic process; is a cell wall beta-glucan metabolic process
